Organism: Homo sapiens
Source: miEAA, GO Annotations indirect mature

microRNAs (140):
- hsa-miR-1-3p
- hsa-miR-103a-3p
- hsa-miR-107
- hsa-miR-1224-3p
- hsa-miR-1226-3p
- hsa-miR-1227-3p
- hsa-miR-1228-5p
- hsa-miR-1260a
- hsa-miR-1260b
- hsa-miR-1290
- hsa-miR-1295b-3p
- hsa-miR-1305
- hsa-miR-130b-5p
- hsa-miR-138-2-3p
- hsa-miR-143-5p
- hsa-miR-15a-3p
- hsa-miR-15a-5p
- hsa-miR-15b-5p
- hsa-miR-16-5p
- hsa-miR-17-3p
- hsa-miR-181a-2-3p
- hsa-miR-1827
- hsa-miR-18a-5p
- hsa-miR-195-5p
- hsa-miR-203b-3p
- hsa-miR-219a-1-3p
- hsa-miR-2278
- hsa-miR-26b-5p
- hsa-miR-2909
- hsa-miR-300
- hsa-miR-3147
- hsa-miR-3167
- hsa-miR-3189-5p
- hsa-miR-32-3p
- hsa-miR-324-3p
- hsa-miR-329-3p
- hsa-miR-335-3p
- hsa-miR-335-5p
- hsa-miR-3613-3p
- hsa-miR-362-3p
- hsa-miR-3671
- hsa-miR-3689d
- hsa-miR-377-5p
- hsa-miR-381-3p
- hsa-miR-381-5p
- hsa-miR-3929
- hsa-miR-3941
- hsa-miR-3944-5p
- hsa-miR-424-5p
- hsa-miR-4258
- hsa-miR-4259
- hsa-miR-4278
- hsa-miR-4310
- hsa-miR-4476
- hsa-miR-4478
- hsa-miR-4482-3p
- hsa-miR-4519
- hsa-miR-4530
- hsa-miR-4537
- hsa-miR-455-3p
- hsa-miR-4649-3p
- hsa-miR-4649-5p
- hsa-miR-4668-3p
- hsa-miR-4707-3p
- hsa-miR-4714-3p
- hsa-miR-4717-5p
- hsa-miR-4719
- hsa-miR-4722-5p
- hsa-miR-4733-5p
- hsa-miR-4735-5p
- hsa-miR-4753-3p
- hsa-miR-4756-3p
- hsa-miR-4758-3p
- hsa-miR-4768-3p
- hsa-miR-4768-5p
- hsa-miR-4775
- hsa-miR-485-5p
- hsa-miR-487a-5p
- hsa-miR-487b-5p
- hsa-miR-497-5p
- hsa-miR-500a-5p
- hsa-miR-5186
- hsa-miR-532-3p
- hsa-miR-548p
- hsa-miR-550b-2-5p
- hsa-miR-5699-5p
- hsa-miR-5704
- hsa-miR-571
- hsa-miR-590-3p
- hsa-miR-603
- hsa-miR-606
- hsa-miR-607
- hsa-miR-6077
- hsa-miR-6086
- hsa-miR-6134
- hsa-miR-615-3p
- hsa-miR-634
- hsa-miR-6499-3p
- hsa-miR-6507-5p
- hsa-miR-6509-3p
- hsa-miR-6516-5p
- hsa-miR-665
- hsa-miR-6729-5p
- hsa-miR-6733-3p
- hsa-miR-6746-5p
- hsa-miR-6767-3p
- hsa-miR-6771-5p
- hsa-miR-6783-5p
- hsa-miR-6789-3p
- hsa-miR-6789-5p
- hsa-miR-6808-5p
- hsa-miR-6809-3p
- hsa-miR-6817-3p
- hsa-miR-6824-5p
- hsa-miR-6825-5p
- hsa-miR-6833-3p
- hsa-miR-6838-5p
- hsa-miR-6840-3p
- hsa-miR-6851-5p
- hsa-miR-6872-3p
- hsa-miR-6873-3p
- hsa-miR-6876-5p
- hsa-miR-6880-5p
- hsa-miR-6884-5p
- hsa-miR-6893-5p
- hsa-miR-7-5p
- hsa-miR-7110-3p
- hsa-miR-7113-5p
- hsa-miR-7157-5p
- hsa-miR-7158-3p
- hsa-miR-7159-3p
- hsa-miR-7160-5p
- hsa-miR-766-5p
- hsa-miR-767-5p
- hsa-miR-7847-3p
- hsa-miR-8065
- hsa-miR-8485
- hsa-miR-876-5p
- hsa-miR-922
- hsa-miR-940

microRNA set: vacuolar membrane (GO:0005774)
